Disease: Mahvash disease
Species: Danio rerio
Database: Alliance of Genome Resources disease annotations
Description: An endocrine pancreas disease characterized by pancreatic alpha cell hyperplasia, pancreatic neuroendocrine tumors and increased serum glucagon levels that has material basis in homozygous or compound heterozygous inactivating mutation of the GCGR gene on chromosome 17q25.3.
Identifier: DOID:0112306
Synonyms: alpha-cell hyperplasia with glucagonemia; GCGR-RELATED CONDITION; GCGR-related hyperglucagonemia; MVAH; nesidioblastosis, alpha cell hyperplasia, microglucagonoma, and nonfunctioning islet cell tumor
Parent terms: is a autosomal recessive disease; is a endocrine pancreas disease
Evidence codes: IEA electronic annotation

Associated genes (2):
- gcgra (glucagon receptor a): implicated via orthology, IEA based on GCGR (Hsa), Gcgr (Mmu)
- gcgrb (glucagon receptor b): implicated via orthology, IEA based on GCGR (Hsa), Gcgr (Mmu)
